Organism: Drosophila melanogaster
Source: FlyEnrichr library GO Molecular Function 2018
Set type: genes annotated to a Gene Ontology molecular function

Genes (47):
- AkhR (Adipokinetic hormone receptor)
- AstA-R1 (Allatostatin A receptor 1)
- AstA-R2 (Allatostatin A receptor 2)
- AstC-R1 (Allatostatin C receptor 1)
- AstC-R2 (Allatostatin C receptor 2)
- CapaR (Capability receptor)
- CCAP-R (Crustacean cardioactive peptide receptor)
- CCHa1-R (CCHamide-1 receptor)
- CCHa2-R (CCHamide-2 receptor)
- CCKLR-17D1 (Cholecystokinin-like receptor at 17D1)
- CCKLR-17D3 (Cholecystokinin-like receptor at 17D3)
- CG13229 (uncharacterized protein)
- CG13575 (uncharacterized protein)
- CG13579 (uncharacterized protein)
- CG13995 (uncharacterized protein)
- CG30340 (uncharacterized protein)
- CG32547 (uncharacterized protein)
- CG33639 (uncharacterized protein)
- CNMaR (CNMamide Receptor)
- CrzR (Corazonin receptor)
- Dh31-R (Diuretic hormone 31 Receptor)
- Dh44-R1 (Diuretic hormone 44 receptor 1)
- Dh44-R2 (Diuretic hormone 44 receptor 2)
- ETHR (ETHR)
- FMRFaR (FMRFamide Receptor)
- hec (hector)
- Lgr1 (Leucine-rich repeat-containing G protein-coupled receptor 1)
- Lgr3 (Leucine-rich repeat-containing G protein-coupled receptor 3)
- Lgr4 (Leucine-rich repeat-containing G protein-coupled receptor 4)
- Lkr (Leucokinin receptor)
- MsR1 (Myosuppressin receptor 1)
- MsR2 (Myosuppressin receptor 2)
- mth (methuselah)
- NPFR (Neuropeptide F receptor)
- Pdfr (Pigment-dispersing factor receptor)
- PK1-R (Pyrokinin 1 receptor)
- PK2-R1 (Pyrokinin 2 receptor 1)
- PK2-R2 (Pyrokinin 2 receptor 2)
- Proc-R (Proctolin receptor)
- rk (rickets)
- RYa-R (RYamide receptor)
- SIFaR (SIFamide receptor)
- sNPF-R (short neuropeptide F receptor)
- SPR (Sex peptide receptor)
- TkR86C (Tachykinin-like receptor at 86C)
- TkR99D (Tachykinin-like receptor at 99D)
- TrissinR (Trissin receptor)

Gene list: G-protein coupled peptide receptor activity (GO:0008528)
